LUNG CANCER
Homo sapiens, Enrichr library GWAS Catalog 2025

Set type: genes mapped to variants associated with a trait
Resource: https://www.ebi.ac.uk/gwas

Genes (190):
DAXX, OR14J1, RFX6, COPS2, SIX2, ARAP3, DCBLD1, PSORS1C1, HLA-F, HLA-DPA1, HLA-DRA, SEMA6D, SLC30A8, COPS8, RTN4RL2, SNRPA1, PRSS16, TRIM38, RP1, TRIM26, MAP3K20, XCL2, SLC43A1, TERT, GABBR1,
NCOA1, STN1, POLR1H, HLA-DMB, TNXB, CLPTM1L, SLC17A4, MOG, GNL1, SOX17, H2BC17, SP3, BTN3A1, CRP, HRH4, TGM5, ZMAT4, HLA-DQA1, CD164, OTX2, ZSCAN12, ZSCAN31, ATP23, GALK2, RAD52,
GPC5, TSBP1, CHRNA3, MORF4L1, TRIM21, GRIK1, CHRNB4, DNAJB4, OR2J2, CHRNA5, SIX3, NAF1, KIFC1, BPTF, BAG6, PTGDR, ABT1, METTL4, MTAP, VGLL2, SPRED2, HLA-DQB2, CHRNA2, ZNF311, MIPEP,
SLC12A7, ROS1, SCAND3, HLA-DOA, MAGI3, HLA-E, TP63, ACTR2, PPP1R18, NOTCH4, ZNF322, ENPEP, ZRANB1, NRG1, GIPC2, BTNL2, ACVR1B, ZBTB9, COL6A6, BTN2A1, NR4A3, ADH1B, NKD2, VTI1A, ATP8B1,
COL11A2, CROT, ZNF184, OR2B2, PGBD1, TCIM, AK5, OR52K2, HLA-C, PITX2, POU5F1, SYNGR2, ETAA1, ADAR, CDCA7, PCDH1, H1-1, PSMA4, SLF2, COL6A5, WDR76, NPY1R, BRCA2, PLCL2, PDS5B,
SLC44A4, TRIM35, TNFAIP6, PRPF31, APOM, ADH1C, CHEK2, CARMIL1, DDR1, WNK1, PTGFR, MTMR3, H2BC13, LRRC8D, RIMS1, DTWD1, CATSPER2, NUMBL, MAP7, GINM1, FRY, COL6A3, CCR6, H4C8, KATNA1,
ADAMTS7, DAZL, PLEKHG6, RPP21, MEGF9, RIF1, RNASET2, RPRM, PCED1B, BUD13, CLSTN2, SECISBP2L, DLGAP2, ITSN2, BAK1, ATP8B4, CSMD1, AKR1C1, MIGA1, CEP43, MUC22, SOX9, DRD5, TRIM39-RPP21, ZSCAN23,
IL1RAP, IKZF2, CYP2A6, MSH5, ZZZ3, RUFY1, MPZL2, ARL6IP6, SLK, HLA-G, HLA-DOB, EPHX2, CYP1A2, TMEM237, CSK
